# cyclin binding

Organism: Xenopus tropicalis
Source: Gene Ontology annotations
Aspect: molecular function
Evidence codes: IBA biological aspect of ancestor; IEA electronic annotation; ISS sequence or structural similarity

Binding to cyclins, proteins whose levels in a cell varies markedly during the cell cycle, rising steadily until mitosis, then falling abruptly to zero. As cyclins reach a threshold level, they are thought to drive cells into G2 phase and thus to mitosis.

Genes annotated directly (2):
- nap1l1 (nucleosome assembly protein 1 like 1): enables, ISS; IEA
- nap1l4 (nucleosome assembly protein 1like 4): enables, IEA

Genes annotated directly: enables, IBA (4):
cdk14 cdk15 klhdc9 ube3d

Identifier: GO:0030332
Parent terms: is a protein binding
